Organism: Homo sapiens
Source: miEAA, NPInter mature

microRNAs (39):
hsa-miR-1293, hsa-miR-138-2-3p, hsa-miR-148a-3p, hsa-miR-181a-3p, hsa-miR-181b-5p, hsa-miR-181c-3p, hsa-miR-181d-5p, hsa-miR-1827, hsa-miR-193a-3p, hsa-miR-302d-3p, hsa-miR-30a-3p, hsa-miR-30b-3p, hsa-miR-30c-1-3p, hsa-miR-30d-3p, hsa-miR-30e-3p, hsa-miR-3123, hsa-miR-3135a, hsa-miR-3173-3p, hsa-miR-34a-3p, hsa-miR-34c-3p, hsa-miR-376c-3p, hsa-miR-4262, hsa-miR-4266, hsa-miR-449a, hsa-miR-449b-3p,
hsa-miR-486-3p, hsa-miR-518e-3p, hsa-miR-520a-3p, hsa-miR-520b-3p, hsa-miR-520c-3p, hsa-miR-520d-3p, hsa-miR-520e-3p, hsa-miR-576-3p, hsa-miR-608, hsa-miR-623, hsa-miR-637, hsa-miR-650, hsa-miR-765, hsa-miR-940

microRNA set: CELSR3
